Cell type: Proximal limb bone cell, Bone
Species: Mus musculus
Database: CellMarker 2.0
Papers: Cell-specific alterations in Pitx32 regulatory landscape activation caused by the loss of a single enhancer. Nature communications 2021 (PMID 34903763)
Tissue: Bone
Condition: normal

Marker genes (5):
- Acan (aggrecan): experiment (PMID 34903763)
- Col2a1 (collagen, type II, alpha 1): experiment (PMID 34903763)
- Col9a3 (collagen, type IX, alpha 3): experiment (PMID 34903763)
- Sox9 (SRY (sex determining region Y)-box 9): experiment (PMID 34903763)
- Tbx15 (T-box 15): experiment (PMID 34903763)
